Pancreatic hyperplasia
Homo sapiens, DisGeNET, all sources

UMLS: C1851733
Class: Finding

Score 0.1 to 0.3 (6):
CDKN1C, IGF2, KCNQ1, KCNQ1OT1, H19, H19-ICR
